Organism: Homo sapiens
Source: Enrichr library Cancer Cell Line Encyclopedia
Set type: genes highly expressed in a cancer cell line relative to other lines
Resource: https://portals.broadinstitute.org/ccle/home

Genes (77):
CDHR1, NR1H4, SPINT3, RHEX, TXK, DRC10, BRINP2, CRYBB2, VGLL2, CNGA1, OR51B4, GNG4, SERPINB9P1, FLJ45513, TNIP3, RAB42, HAS3, LOC100506247, DCAF12L2, BICC1, KCNJ16, GLIS1, TRIM55, TPK1, CLEC4E,
GPR15LG, COLEC10, BMP5, USP40, LOC100505797, TMPRSS12, LOC100192378, CD1D, CLDN11, PF4V1, SPX, KCND1, EFHB, CA3, LILRP2, NSAP11, C2orf42, C6orf58, WFDC21P, PRKCE, CXCL6, AFAP1-AS1, LOC283050, LOC100505562, KCTD4,
LOC100505650, LOC100128750, OR2H1, PAX8, ZPLD1, AVPR2, LOC220980, CCM2L, RGS22, SLC66A1LP, CCDC140, DCAF12L1, CFLAR-AS1, ODAPH, OR12D2, LOC100506498, CHST9, BHMT2, CSF2, SPATA18, PDZK1IP1, IGFN1, TIMD4, AQP9, VCAM1,
CYTL1, USB1

Gene set: CAKI1 KIDNEY
